Relations of Homo sapiens GPR88 in curated interaction databases, through Pathway Commons

GPR88 interacts with ATP12A (BioGRID) [PMID 33961781]; ATP13A3 (BioGRID) [PMID 33961781]; ATP1A3 (BioGRID) [PMID 33961781]; ATP2B2 (BioGRID) [PMID 33961781]; CNNM1 (BioGRID) [PMID 33961781]; ECSIT (BioGRID) [PMID 33961781]; GRIN1 (BioGRID) [PMID 33961781]; LGR4 (BioGRID) [PMID 33961781]; MARCHF6 (BioGRID) [PMID 33961781]; MFSD8 (BioGRID) [PMID 33961781]; POTEF (BioGRID) [PMID 33961781]; SLC39A10 (BioGRID) [PMID 33961781]; SLC5A3 (BioGRID) [PMID 33961781]; SLC7A3 (BioGRID) [PMID 33961781]; TMEM259 (BioGRID) [PMID 33961781].